Phenotype: optic nerve atrophy
Species: Rattus norvegicus
Database: Rat Genome Database, Mammalian Phenotype annotations
Description: acquired diminution of the size of the optic nerve, associated with wasting as from death and reabsorption of cells, diminished cellular proliferation, decreased cellular volume, pressure, ischemia, malnutrition, reduced function or malfunction, or hormonal changes
Identifier: MP:0001059
Synonyms: atrophic optic nerve; atrophy of optic nerve
Parent terms: is a small optic nerve

Genes whose perturbation gives this phenotype (1):
- Wfs1 (wolframin ER transmembrane glycoprotein): PMID:28860598
